Organism: Pseudomonas aeruginosa PAO1
Source: Gene Ontology annotations
Aspect: biological process
Evidence codes: IBA biological aspect of ancestor; IDA direct assay; IEA electronic annotation; IMP mutant phenotype

Genes annotated directly (4):
- PA3403 (hypothetical protein): involved in, IEA
- PA4351 (acyltransferase): involved in, IMP PMID:21535098
- phoR (two-component sensor PhoR): involved in, IBA
- ppx (exopolyphosphatase): involved in, IDA PMID:24275100

GO term: cellular response to phosphate starvation
Any process that results in a change in state or activity of a cell (in terms of movement, secretion, enzyme production, gene expression, etc.) as a result of deprivation of phosphate.
Identifier: GO:0016036
Parent terms: is a cellular response to starvation
